ZNF264 (zinc finger protein 264) (part 2 of 3)
Homo sapiens, GTRD 20.06

Method: at least one ChIP-seq meta-cluster of the factor in the promoter, -1000 to +100 bp from the transcription start site

Bound genes, continued:
ENSG00000248780, ENSG00000248799, ENSG00000248854, ENSG00000248928, ENSG00000248979, ENSG00000248986, ENSG00000249069, ENSG00000249112, ENSG00000249237, ENSG00000249245, ENSG00000249249, ENSG00000249406, ENSG00000249557, ENSG00000249572, ENSG00000249617, ENSG00000249650, ENSG00000249673, ENSG00000249692, ENSG00000249740, ENSG00000249743, ENSG00000249786, ENSG00000249996, ENSG00000250049, ENSG00000250061, ENSG00000250182,
ENSG00000250195, ENSG00000250299, ENSG00000250391, ENSG00000250519, ENSG00000250587, ENSG00000250600, ENSG00000250603, ENSG00000250622, ENSG00000250629, ENSG00000250645, ENSG00000250654, ENSG00000250750, ENSG00000250760, ENSG00000250767, ENSG00000250922, ENSG00000251250, ENSG00000251360, ENSG00000251396, ENSG00000251439, ENSG00000251537, ENSG00000251585, ENSG00000251775, ENSG00000253213, ENSG00000253232, ENSG00000253290,
ENSG00000253370, ENSG00000253395, ENSG00000253434, ENSG00000253552, ENSG00000253603, ENSG00000253817, ENSG00000253874, ENSG00000253907, ENSG00000254065, ENSG00000254080, ENSG00000254100, ENSG00000254181, ENSG00000254190, ENSG00000254197, ENSG00000254270, ENSG00000254310, ENSG00000254373, ENSG00000254502, ENSG00000254582, ENSG00000254699, ENSG00000254791, ENSG00000254828, ENSG00000254924, ENSG00000254929, ENSG00000255104,
ENSG00000255236, ENSG00000255311, ENSG00000255517, ENSG00000255546, ENSG00000255568, ENSG00000255786, ENSG00000255864, ENSG00000255919, ENSG00000255973, ENSG00000255992, ENSG00000256155, ENSG00000256206, ENSG00000256248, ENSG00000256448, ENSG00000256594, ENSG00000256618, ENSG00000256646, ENSG00000256667, ENSG00000256756, ENSG00000256825, ENSG00000256950, ENSG00000257048, ENSG00000257094, ENSG00000257405, ENSG00000257426,
ENSG00000257444, ENSG00000257488, ENSG00000257514, ENSG00000257531, ENSG00000257580, ENSG00000257611, ENSG00000257624, ENSG00000257681, ENSG00000257718, ENSG00000257800, ENSG00000257818, ENSG00000257896, ENSG00000257921, ENSG00000257989, ENSG00000258011, ENSG00000258044, ENSG00000258184, ENSG00000258301, ENSG00000258311, ENSG00000258380, ENSG00000258457, ENSG00000258531, ENSG00000258648, ENSG00000258665, ENSG00000258666,
ENSG00000258691, ENSG00000258728, ENSG00000258741, ENSG00000258777, ENSG00000258790, ENSG00000258935, ENSG00000258957, ENSG00000259060, ENSG00000259088, ENSG00000259132, ENSG00000259227, ENSG00000259257, ENSG00000259273, ENSG00000259334, ENSG00000259347, ENSG00000259348, ENSG00000259404, ENSG00000259421, ENSG00000259522, ENSG00000259562, ENSG00000259630, ENSG00000259702, ENSG00000259943, ENSG00000260101, ENSG00000260113,
ENSG00000260219, ENSG00000260233, ENSG00000260269, ENSG00000260342, ENSG00000260352, ENSG00000260430, ENSG00000260669, ENSG00000260729, ENSG00000260778, ENSG00000260992, ENSG00000261299, ENSG00000261303, ENSG00000261333, ENSG00000261423, ENSG00000261485, ENSG00000261487, ENSG00000261574, ENSG00000261595, ENSG00000261608, ENSG00000261717, ENSG00000261761, ENSG00000262316, ENSG00000262420, ENSG00000262623, ENSG00000262633,
ENSG00000262879, ENSG00000263293, ENSG00000264538, ENSG00000264659, ENSG00000264772, ENSG00000265179, ENSG00000265342, ENSG00000265593, ENSG00000265758, ENSG00000265863, ENSG00000266283, ENSG00000266445, ENSG00000266707, ENSG00000266899, ENSG00000266904, ENSG00000267076, ENSG00000267110, ENSG00000267120, ENSG00000267140, ENSG00000267145, ENSG00000267182, ENSG00000267239, ENSG00000267280, ENSG00000267314, ENSG00000267322,
ENSG00000267337, ENSG00000267360, ENSG00000267371, ENSG00000267416, ENSG00000267433, ENSG00000267475, ENSG00000267561, ENSG00000267611, ENSG00000267628, ENSG00000267740, ENSG00000267744, ENSG00000268061, ENSG00000268163, ENSG00000268173, ENSG00000268266, ENSG00000268541, ENSG00000268582, ENSG00000268797, ENSG00000269038, ENSG00000269095, ENSG00000269107, ENSG00000269145, ENSG00000269388, ENSG00000269514, ENSG00000269549,
ENSG00000269584, ENSG00000269755, ENSG00000269761, ENSG00000269954, ENSG00000269961, ENSG00000270136, ENSG00000270273, ENSG00000270352, ENSG00000270411, ENSG00000270433, ENSG00000270449, ENSG00000270562, ENSG00000270604, ENSG00000270664, ENSG00000270850, ENSG00000270966, ENSG00000271040, ENSG00000271119, ENSG00000271137, ENSG00000271163, ENSG00000271177, ENSG00000271181, ENSG00000271198, ENSG00000271214, ENSG00000271266,
ENSG00000271290, ENSG00000271302, ENSG00000271455, ENSG00000271482, ENSG00000271500, ENSG00000271707, ENSG00000271749, ENSG00000272081, ENSG00000272135, ENSG00000272205, ENSG00000272273, ENSG00000272274, ENSG00000272381, ENSG00000272410, ENSG00000272438, ENSG00000272525, ENSG00000272562, ENSG00000272645, ENSG00000272677, ENSG00000272752, ENSG00000272888, ENSG00000272894, ENSG00000272921, ENSG00000273004, ENSG00000273179,
ENSG00000273184, ENSG00000273217, ENSG00000273269, ENSG00000273291, ENSG00000273297, ENSG00000273299, ENSG00000273356, ENSG00000273472, ENSG00000273541, ENSG00000273571, ENSG00000273596, ENSG00000273634, ENSG00000273658, ENSG00000273674, ENSG00000273860, ENSG00000274075, ENSG00000274259, ENSG00000274381, ENSG00000274409, ENSG00000274430, ENSG00000274930, ENSG00000275033, ENSG00000275315, ENSG00000275372, ENSG00000275387,
ENSG00000275437, ENSG00000275646, ENSG00000275674, ENSG00000275693, ENSG00000276057, ENSG00000276067, ENSG00000276214, ENSG00000276514, ENSG00000276664, ENSG00000276784, ENSG00000276972, ENSG00000277099, ENSG00000277124, ENSG00000277577, ENSG00000277602, ENSG00000277655, ENSG00000277766, ENSG00000277782, ENSG00000277966, ENSG00000278013, ENSG00000278050, ENSG00000278083, ENSG00000278144, ENSG00000278388, ENSG00000278410,
ENSG00000278482, ENSG00000278587, ENSG00000278684, ENSG00000278813, ENSG00000278905, ENSG00000278914, ENSG00000278951, ENSG00000278966, ENSG00000278983, ENSG00000278992, ENSG00000279018, ENSG00000279033, ENSG00000279066, ENSG00000279103, ENSG00000279108, ENSG00000279129, ENSG00000279131, ENSG00000279146, ENSG00000279176, ENSG00000279183, ENSG00000279197, ENSG00000279264, ENSG00000279388, ENSG00000279401, ENSG00000279422,
ENSG00000279429, ENSG00000279431, ENSG00000279434, ENSG00000279450, ENSG00000279469, ENSG00000279507, ENSG00000279522, ENSG00000279549, ENSG00000279641, ENSG00000279657, ENSG00000279662, ENSG00000279673, ENSG00000279719, ENSG00000279792, ENSG00000279827, ENSG00000279838, ENSG00000279865, ENSG00000279917, ENSG00000279925, ENSG00000279976, ENSG00000280017, ENSG00000280022, ENSG00000280032, ENSG00000280046, ENSG00000280109,
ENSG00000280128, ENSG00000280137, ENSG00000280148, ENSG00000280162, ENSG00000280177, ENSG00000280184, ENSG00000280186, ENSG00000280187, ENSG00000280227, ENSG00000280232, ENSG00000280272, ENSG00000280277, ENSG00000280311, ENSG00000280332, ENSG00000280359, ENSG00000280367, ENSG00000280369, ENSG00000280371, ENSG00000280375, ENSG00000280440, ENSG00000280734, ENSG00000280744, ENSG00000280778, ENSG00000280893, ENSG00000281227,
ENSG00000281344, ENSG00000281348, ENSG00000281969, ENSG00000282111, ENSG00000283147, ENSG00000283186, ENSG00000283201, ENSG00000283249, ENSG00000283257, ENSG00000283269, ENSG00000283321, ENSG00000283376, ENSG00000283402, ENSG00000283557, ENTPD6, ENTR1, ENTREP1, ENTREP3, ENY2, EP300, EP400P1, EPB42, EPC1, EPC1-AS1, EPCIP,
EPCIP-AS1, EPHA1, EPHA1-AS1, EPHA10, EPHA2, EPHA3, EPHA8, EPHB3, EPHB4, EPHX1, EPHX4, EPM2A, EPOP, EPOR, EPS8, ERAL1, ERAP1, ERBIN, ERC2, ERCC1, ERCC4, ERCC5, ERF, ERI1, ERI3,
ERICH3, ERLIN1, ERLIN2, ERO1B, ERV3-1, ESAM, ESPL1, ESR1, ESRP1, ESYT1, ETF1, ETFA, ETFBKMT, ETV2, ETV4, ETV5, EVA1A, EVC, EVI5, EVL, EVX1-AS, EWSAT1, EWSR1, EXD2, EXD3,
EXO1, EXOC2, EXOC3, EXOC8, EXOG, EXOSC10, EXOSC4, EXOSC8, EXTL2, EXTL3, EYA1, EYA2-AS1, EYA3, EYA4, EYS, EZH1, F5, F9, FAAH, FABP5, FADS3, FAF1, FAF2, FAH, FAHD2A,
FAIM2, FAM107B, FAM110B, FAM114A1, FAM120C, FAM133B, FAM135A, FAM135A-AS1, FAM13B, FAM149DP, FAM151B, FAM161B, FAM167A-AS1, FAM167B, FAM174B, FAM180A, FAM181A, FAM181A-AS1, FAM184A, FAM185A, FAM193B, FAM219B, FAM222B, FAM227B, FAM229B,
FAM230I, FAM25EP, FAM32A, FAM41C, FAM53A, FAM81A, FAM86B1, FAM8A1, FANCD2, FANCG, FANK1, FAR2-AS1, FARP1, FARP2, FAS, FASTK, FASTKD5, FAT3, FAXDC2, FBF1, FBL, FBLIM1, FBLN1, FBLN5, FBN3,
FBRS, FBXL12, FBXL14, FBXL4, FBXL5, FBXL7, FBXO15, FBXO17, FBXO25, FBXO27, FBXO31, FBXO4, FBXO5, FBXO7, FBXO9, FBXW11, FBXW5, FBXW7, FBXW8, FCGR3A, FCGRT, FCHO1, FCHO2, FDXR, FEM1B,
FEM1C, FER, FERMT2, FERRY3, FGD4, FGF1, FGF11, FGF18, FGF8, FGF9, FGFBP3, FGFBP3-AS1, FGFR1, FGFR1OP2, FGFR2, FGL1, FH, FHAD1, FHIP2A, FHL1P1, FHP1, FICD, FIRRM, FIS1, FKBP10,
FKBP14, FKBP8, FLAD1, FLG, FLJ40288, FLNC-AS1, FLOT1, FLVCR1, FLVCR1-DT, FLYWCH2, FMC1, FMC1-LUC7L2, FMN2, FMNL1, FMNL3, FMO1, FMO4, FMO5, FNBP4, FNDC1-AS1, FNIP1, FNTB, FOSB, FOXA2, FOXB1,
FOXC1, FOXD1, FOXD3-AS1, FOXF2-DT, FOXJ3, FOXN3, FOXN3-AS2, FOXO3, FOXP1, FOXP2, FOXQ1, FPR1, FRAS1, FREM1, FRG1, FRG1-DT, FRMD4A, FRMPD2, FRYL, FSAF1, FSD1, FST, FTCD, FTCDNL1, FTSJ3,
FUBP1, FUS, FXYD5, FYN, FYTTD1, FZD1, FZD8, GAB2, GABARAP, GABBR1, GABBR2, GABPA, GABPB2, GABRA1, GABRE, GABRQ, GABRR1, GADD45A, GALC, GALNT10, GALNT11, GALNT7, GALNTL5, GALR1, GALT,
GANC, GAPDH, GAPDHS, GAPT, GAREM1, GARNL3, GAS2, GAS7, GATA2, GATA6, GATA6-AS1, GBA1, GBP1, GCA, GCAT, GCC2-AS1, GCFC2, GCNT2P1, GDAP1L1, GDF15, GDF3, GDF9, GDNF, GEMIN4, GEMIN5,
GET4, GFI1, GFI1B, GFOD3P, GFRA2, GFRA3, GFUS, GGA1, GGH, GGNBP2, GGT6, GGTA1, GHET1, GHR, GHRL, GIN1, GINS3, GIPC2, GIT1, GIT2, GJD3, GK5, GLB1, GLB1L2, GLB1L3,
GLCE, GLI3, GLIPR1L1, GLIS1, GLIS3, GLMN, GLMP, GLOD4, GLS2, GLT8D2, GM2AP2, GMEB1, GMPR, GMPS, GNAI1, GNAI2, GNAL, GNAQ, GNAS, GNB1, GNB2, GNG12-AS1, GNG4, GNG5B, GNL1,
GNL2, GNLY, GNPTAB, GNPTG, GOLGA1, GOLGA2, GOLGA3, GOLGA4-AS1, GOLPH3, GOLPH3L, GORAB-AS1, GOSR1, GOSR2, GPAM, GPATCH1, GPATCH11, GPATCH2L, GPBP1, GPC3, GPCPD1, GPD1L, GPM6A, GPN1, GPNMB, GPR101,
GPR107, GPR108, GPR135, GPR137B, GPR158-AS1, GPR161, GPR17, GPR19, GPR199P, GPR85, GPRC5C, GPRIN2, GPT2, GPX3, GRAMD1B, GRAMD2A, GRB14, GRB2, GREB1, GREB1L, GREM2, GRHPR, GRID1-AS2, GRIK1, GRIK4,
GRIN1, GRIN2A, GRIPAP1, GRK4, GRM4, GRM5-AS1, GRN, GRWD1, GSDME, GSE1, GSG1L, GSK3A, GSN, GSTA2, GSTCD, GSTK1, GSTM2, GSTZ1, GSX1, GTF2B, GTF2F1, GTF2F2, GTF2H2C, GTF2H4, GTF3C4,
GTF3C5, GTPBP3, GTSF1, GUCD1, GUK1, GUSB, GUSBP11, GXYLT1, GYS2, GZMOP, H1-4, H2AC20, H2ACP1, H2BC12, H2BC5, H2BC7, H3-3A, H3-3B, H3C12, H3C4, H3C6, H3C9P, H3P25, H3P3, H3P33,
HACD3, HACD4, HACL2, HAGHL, HAL, HAPLN1, HAUS4, HAUS8P1, HAVCR2, HBP1, HBQ1, HBS1L, HCFC1, HCFC2, HCG15, HCG18, HCG27, HCG9, HCST, HDAC10, HDAC11, HDAC11-AS1, HDAC2, HDAC5, HDAC7,
HDAC8, HDAC9, HDLBP, HEATR1, HEATR5A, HEATR5A-DT, HEATR6, HECTD1, HECTD2, HECTD3, HECW1, HELZ, HEMK2, HEXA, HEXA-AS1, HEXB, HEXIM2, HEXIM2-AS2, HEY2, HGSNAT, HHLA2, HIBADH, HIC1, HIKESHI, HILPDA,
HILPDA-AS1, HINT1, HINT2, HIPK1, HISLA, HIVEP1, HK1, HLA-DMA, HLA-DQB1, HLCS, HMBOX1, HMG20A, HMG20B, HMGA2, HMGB1, HMGB1P30, HMGB3P22, HMGCS2, HMGN1, HMGN1P15, HMGN5, HMOX2, HNF1A, HNRNPAB, HNRNPC,
HNRNPCP8, HNRNPD, HNRNPL, HNRNPLL, HNRNPR, HNRNPU, HNRNPUL1, HOATZ, HOMER1, HOMER2, HOOK2, HOXA-AS3, HOXA10-AS, HOXA3, HOXB3, HOXB5, HOXB8, HOXC-AS1, HOXC11, HOXC12, HOXC6, HOXC9, HOXD3, HP1BP3, HPCAL1,
HPX, HR, HRNR, HS1BP3, HS3ST2, HSD11B1L, HSD17B2, HSD17B3, HSD17B4, HSD17B7, HSDL2, HSF2BP, HSP90AB1, HSP90AB2P, HSPA12A, HSPB6, HSPBAP1, HSPD1, HTD2, HTR3D, HTR3E-AS1, HTR5A, HTR7, HTT-AS, HUNK,
HYCC1, HYOU1-AS1, IARS1, IBTK, ICA1L, ICAM2, ID2, ID2-AS1, ID3, IDI1, IDS, IER2, IER3, IFI16, IFI27, IFI30, IFI44, IFI6, IFIH1, IFNAR1, IFNGR2, IFRD1, IFT122, IFT27, IFT46,
IFT52, IFT54, IFT56, IFT74-AS1, IFT80, IGBP1, IGF1R, IGF2R, IGFBP5, IGFBP7, IGFLR1, IGHV1-45, IGHV2-5, IGHV3-36, IGHV3-52, IGHV3-71, IGHV7-34-1, IGHV7-4-1, IGHV7-56, IGHVIII-47-1, IGLV3-16, IGLV3-22, IGLV4-69, IGSF11, IK,
IKBKB-DT, IL17RC, IL1R1, IL21R, IL23A, IL3, IL32, IL33, IL4R, IL5, IL5RA, IL6, IL6ST, IL9, IL9RP6, ILDR2, ILF3, ILRUN, IMMP2L, IMPA2, INAVA, ING1, ING2, ING2-DT, INHBE,
INO80C, INPP4B, INPP5B, INTS10, INTS12, INTS13, INTS14, INTS2, INTS6, INTS7, INTS8, IP6K1, IP6K2, IPCEF1, IPO4, IPO5, IPO8, IQCE, IQCH, IQCH-AS1, IQCK, IQCN, IQGAP1, IRAG2, IRF1,
IRF2BP2, IRF9, IRGQ, IRX6, ISCU, IST1, ISY1, ITGA3, ITGA7, ITGAL, ITGAV, ITGB1BP2, ITGB2, ITGB2-AS1, ITGB3, ITGB3BP, ITGB4, ITIH4, ITPR1, ITPR1-DT, ITPRID2, ITSN1, IVD, IVNS1ABP, JAGN1,
JKAMP, JMJD4, JOSD1, JOSD2, JPH4, JPT2, JPX, JUN, KAAG1, KANSL1, KANSL1L, KANSL3, KANTR, KAT2B, KAT5, KAT6A, KAT7, KATNA1, KATNIP, KBTBD13, KBTBD3, KBTBD4, KBTBD7, KCNA1, KCNA2,
KCNAB1, KCNAB2, KCNH2, KCNH3, KCNIP1, KCNIP2, KCNJ15, KCNJ5-AS1, KCNJ6, KCNK1, KCNK17, KCNK9, KCNN3, KCNQ2, KCTD1, KCTD10, KCTD15, KCTD18, KCTD19, KCTD8, KDELR1, KDM1A, KDM2A, KDM2B, KDM3A,
KDM4C, KDM5A, KDM5B, KDM5C, KDM6A, KDM7A, KDM8, KDSR, KERA, KHDC1, KHDC4, KHDRBS3, KHNYN, KHSRP, KIAA0040, KIAA0319, KIAA0586, KIDINS220, KIF15, KIF1B, KIF25, KIF2A, KIF3B, KIF3C, KIF5C,
KIF9, KIFBP, KIFC1, KIN, KISS1, KIZ, KIZ-AS1, KLC4, KLF2-DT, KLF4, KLHDC8A, KLHL14, KLHL17, KLHL18, KLHL20, KLHL22, KLHL25, KLHL25P1, KLHL27, KLHL28, KLHL32, KLHL42, KLK1, KLK4, KLLN,
KLRC1, KLRF1, KLRK1, KLRK1-AS1, KMT2A, KMT2B, KMT2D, KMT5A, KPNA3, KPTN, KRABD1, KRABD2, KRABD3, KRT15, KRT18, KRT18P1, KRT18P12, KRT18P38, KRT18P65, KRT18P68, KRT19P2, KRT2, KRT24, KRT28, KRT3,
KRT36, KRT6A, KRT8, KRT8P9, KRTAP10-4, KRTAP12-2, KRTAP13-5P, KRTAP19-1, KRTAP21-1, KRTAP21-3, KRTAP9-10P, KRTCAP2, KRTDAP, KY, KYAT1, KYAT3, L1CAM-AS1, L3HYPDH, LAMA3, LAMA4, LAMB1, LAMC1, LAMTOR4, LAMTOR5, LAMTOR5-AS1,
LARP6, LARS1, LARS2, LAS1L, LAT, LAX1, LBR, LCA5L, LCDR, LCLAT1, LCTL, LDHA, LDHB, LDLRAD4, LDLRAP1, LECT2, LEFTY2, LEO1, LETR1, LGALS2, LGI4, LGR5, LHFPL2, LHFPL6, LHX1,
LIF-AS1, LIFR, LIG1, LILRB2, LIMA1, LIMCH1, LIMD1, LIN7C, LINC-PINT, LINC00173, LINC00310, LINC00327, LINC00334, LINC00339, LINC00355, LINC00358, LINC00374, LINC00538, LINC00561, LINC00570, LINC00604, LINC00616, LINC00624, LINC00652, LINC00658,
LINC00662, LINC00687, LINC00710, LINC00841, LINC00877, LINC00906, LINC00908, LINC00933, LINC00943, LINC00964, LINC01011, LINC01108, LINC01140, LINC01144, LINC01198, LINC01254, LINC01270, LINC01276, LINC01304, LINC01353, LINC01359, LINC01402, LINC01410, LINC01442, LINC01482,
LINC01486, LINC01497, LINC01504, LINC01547, LINC01585, LINC01586, LINC01592, LINC01602, LINC01637, LINC01671, LINC01686, LINC01703, LINC01707, LINC01734, LINC01779, LINC01811, LINC01827, LINC01852, LINC01874, LINC01910, LINC01919, LINC01929, LINC01957, LINC01989, LINC01992,
LINC02015, LINC02028, LINC02043, LINC02070, LINC02093, LINC02102, LINC02148, LINC02150, LINC02199, LINC02213, LINC02217, LINC02223, LINC02288, LINC02314, LINC02379, LINC02421, LINC02453, LINC02517, LINC02577, LINC02583, LINC02593, LINC02609, LINC02716, LINC02731, LINC02763,
LINC02777, LINC02791, LINC02828, LINC02831, LINC02846, LINC02869, LINC02927, LINC02930, LINC02944, LINC02955, LINC02980, LINC02985, LINC02987, LINC03014, LINC03017, LINC03019, LINC03033, LINC03040, LINC03042, LINC03098, LINC03146, LINGO1, LITAF, LIX1L, LIX1L-AS1,
LMBR1, LMBR1L, LMBRD1, LMNA, LMO7, LMOD1, LMTK1, LNC-LBCS, LNCATV, LNCMB2, LNCTAM34A, LNPEP, LNX1, LOC100129527, LOC100129947, LOC100130268, LOC100130331, LOC100130587, LOC100130612, LOC100131425, LOC100132834, LOC100287290, LOC100418888, LOC100419293, LOC100419741,
LOC100420228, LOC100420336, LOC100420385, LOC100421273, LOC100421400, LOC100421468, LOC100421651, LOC100507250, LOC100533729, LOC100631258, LOC100652960, LOC101926907, LOC101926956, LOC101927143, LOC101927434, LOC101927551, LOC101927557, LOC101927839, LOC101927914, LOC101928708, LOC101928924, LOC101929269, LOC101929408, LOC101929470, LOC102723536,
LOC102724849, LOC102724877, LOC105369728, LOC105370941, LOC105371129, LOC105371296, LOC105372295, LOC105372705, LOC105374041, LOC105378073, LOC105379100, LOC105379109, LOC105379230, LOC105379342, LOC107984851, LOC107984948, LOC107985380, LOC107986337, LOC107986400, LOC107986951, LOC112267992, LOC124900192, LOC124900198, LOC124900237, LOC124900270,
LOC124900275, LOC124900284, LOC124900330, LOC124900348, LOC124900369, LOC124900381, LOC124900425, LOC124900426, LOC124900481, LOC124901037, LOC124901186, LOC124901220, LOC124901355, LOC124901405, LOC124901449, LOC124901861, LOC124902338, LOC124902769, LOC124902860, LOC124903037, LOC124903256, LOC124904116, LOC124904546, LOC124904695, LOC124904756,
LOC124904986, LOC124905134, LOC124906143, LOC124906378, LOC127814295, LOC284788, LOC284798, LOC391092, LOC391741, LOC400622, LOC646012, LOC646548, LOC646804, LOC729732, LOH12CR2, LONRF1, LONRF3, LOX, LOXHD1, LOXL1-AS1, LPAR1, LPIN1, LPIN2, LPO, LPP,
LRBA, LRCH3, LRIG2, LRIG2-DT, LRIG3, LRMDA, LRP11-AS1, LRP3, LRP6, LRPPRC, LRRC1, LRRC23, LRRC36, LRRC37A16P, LRRC37A6P, LRRC37B, LRRC4, LRRC41, LRRC42, LRRC45, LRRC49, LRRFIP2P1, LRRK2, LSG1, LSM1,
LSM10, LSM12, LSM14A, LSM14B, LSR, LTA4H, LTAP1, LTB4R2, LTBP1, LTBP2, LTBP3, LTBP4, LTN1, LUC7L2, LUC7L3, LUZP4, LYPD3, LYPD5, LYPLA1, LYPLAL1, LYRM2, LYRM7, LYST, LYST-AS1, LZIC,
LZTS3, MACF1, MACROD2, MAD1L1, MAD2L1BP, MAGED2, MAGI1, MAGI1-AS1, MAGI2, MAGI2-AS3, MAGI3, MAGOH, MAK, MAL2, MALAT1, MAML2, MAN2A1, MAN2A2, MAN2C1, MANSC4, MAP1B, MAP1LC3B, MAP1LC3C, MAP1S, MAP2K4,
MAP2K5, MAP2K5-DT, MAP3K11, MAP3K12, MAP3K14, MAP3K19, MAP3K3, MAP3K4-AS1, MAP3K5, MAP3K7CL, MAP3K8, MAP4K3, MAP4K3-DT, MAP7, MAP7D3, MAPK11, MAPK13, MAPK8, MAPKAPK3, MAPKAPK5, MAPKAPK5-AS1, MAPKBP1, MAPRE2, MAPT-IT1, MARCHF10,
MARCHF2, MARCHF5, MARF1, MARK2P13, MARK3, MARS1, MARVELD3, MAS1LP1, MAST2, MASTL, MATCAP1, MATN1-AS1, MATR3, MB21D2, MBD1, MBD6, MBLAC1, MBLAC2, MBP, MBTPS2, MCC, MCCC2, MCEE, MCF2L2, MCF2L2P1,
MCHR1, MCM2, MCM3, MCM3AP, MCM7, MCM9, MCMBP, MCRIP2, MCRIP2P2, MCUB, MDH1, MDH2, MDM2, MDM4, MDP1, ME2, MECOM, MECP2, MED10, MED12, MED13, MED13L, MED14, MED21, MED24,
MED7, MED8, MEF2C, MEF2C-AS1, MEF2D, MEGF6, MEI1, MEIOC, MEIS1, MEST, MET, METAP2, Metazoa_SRP, METTL1, METTL15, METTL17, METTL18, METTL21A, METTL21EP, METTL25, METTL2A, METTL3, METTL6, METTL8, MEX3A,
MEX3C, MFAP1, MFAP3, MFF, MFFP3, MFGE8, MFNG, MFSD1, MFSD11, MFSD12, MGARP, MGAT1, MGAT3, MGAT4A, MGAT4B, MGAT4C, MGLL, MGMT, MGRN1, MIA3, MICA, MICAL2, MICAL3, MICALL1, MICALL2,
MICOS10, MICOS10-DT, MICOS13, MIER1, MIF, MINDY3, MINK1, MIOS, MIR100HG, MIR103A2, MIR103B2, MIR1207, MIR1253, MIR1258, MIR1273C, MIR142HG, MIR1538, MIR181C, MIR181D, MIR191, MIR2113HG, MIR223HG, MIR301A, MIR3074, MIR30A,
MIR3117, MIR3130-1, MIR3143, MIR3145, MIR3168, MIR3192, MIR3193, MIR340, MIR3619, MIR3689E, MIR3689F, MIR374A, MIR379, MIR4258, MIR4270, MIR4302, MIR4324, MIR4432HG, MIR4434, MIR4497, MIR4521, MIR4632, MIR4666A, MIR4674, MIR4676,
MIR4681, MIR4742, MIR4743, MIR4752, MIR4789, MIR498, MIR5002, MIR5089, MIR517B, MIR520D, MIR545, MIR548AA2, MIR548AJ2, MIR548AU, MIR548AW, MIR548D2, MIR548H3, MIR548I4, MIR550A1, MIR550B1, MIR557, MIR5571, MIR5684, MIR5685, MIR5690,
MIR5693, MIR5695, MIR574, MIR6068, MIR6133, MIR6508, MIR665, MIR6779, MIR6781, MIR6784, MIR6863, MIR6871, MIR6893, MIR7-3, MIR7-3HG, MIR7111, MIR762HG, MIR765, MIR769, MIR8053, MIR8066, MIR8082, MIR8087, MIR9-1HG, MIR99AHG,
MIRLET7I, MIRLET7IHG, MITD1, MKKS, MKLN1-AS, MKNK1, MKRN1, MKRN2, MKRN3, MKS1, MLEC, MLF2, MLH3, MLLT10P2, MLLT6, MLX, MMAB, MMADHC, MME, MMP11, MMP2, MMP23B, MN1, MNMIP1, MNT,
MNX1, MOB3B, MOB3C, MOCS1, MOK, MON2, MORN1, MORN5, MOSMO, MOXD2P, MPC1, MPC2, MPDU1-AS1, MPG, MPHOSPH10, MPHOSPH10P1, MPHOSPH9, MPI, MPND, MPP2, MPPED2, MPZ, MPZL1, MPZL2, MRFAP1L1,
MRGPRX3, MRGPRX6P, MRM3, MRNIP, MRNIP-DT, MRO, MROH1, MROH2B, MRPL1, MRPL16, MRPL17, MRPL18, MRPL24, MRPL28, MRPL2P1, MRPL30, MRPL32, MRPL34, MRPL38, MRPL4, MRPL48, MRPL51, MRPL52, MRPL54, MRPL57,
MRPL58, MRPS10, MRPS12, MRPS15, MRPS16, MRPS18B, MRPS18CP7, MRPS23, MRPS24, MRPS25, MRPS30, MRPS31, MRPS6, MS4A6A, MSC, MSC-AS1, MSH5, MSH5-SAPCD1, MSI2, MSL2, MSMP, MSN, MSR1, MSRB1, MSRB2,
MSTO1, MT-ND1, MT-ND6, MT-RNR2, MT-TE, MT-TL1, MT-TP, MT-TT, MTA1, MTARC1, MTARC2, MTATP6P25, MTCH1, MTCO1P44, MTCO2P32, MTCO3P12, MTCO3P28, MTCO3P38, MTERF4, MTF2, MTFP1, MTFR1, MTFR1L, MTHFD1, MTHFD2,
MTHFR, MTIF2, MTIF3, MTMR11, MTMR12, MTMR14, MTND1P7, MTND2P38, MTND3P20, MTND4LP19, MTND4LP20, MTND4P13, MTND4P18, MTND5P17, MTOR, MTR, MTRES1, MTRF1, MTRF1L, MTRFR, MTRR, MTSS1, MTUS1, MUC13, MUC3A,
MUC4, MUC5B, MUTYH, MVK, MXI1, MXRA7, MYBPC1, MYBPHL, MYCBP2, MYEOV, MYH10, MYH15, MYH3, MYL11, MYL12A, MYL6, MYL6B-AS1, MYLK, MYLK4, MYMK, MYNN, MYO10, MYO15A, MYO15B, MYO16,
MYO19, MYO1D, MYO6, MYO9A, MYO9B, MYOCD, MYOF, MYOM1, MZT2A, N4BP2L2, N4BP3, NAA16, NAA38, NAALAD2, NAALADL1, NAALADL2, NABP2, NACA, NACA4P, NADK2, NAE1, NALT1, NAMPT, NAMPT-AS1, NANOGNBP2
